Transcription factor: NCAPH2 (non-SMC condensin II complex subunit H2) (part 1 of 3)
Species: Homo sapiens
Database: TFLink, small- and large-scale evidence

Targets (10634):
PJA1, FBXL2, MFAP3, MKRN1, PSME3, KIF21B, CHLSN, TMEM223, RELL2, ATP5PB, CDR2, NCAPH2, HDAC3, DRC3, MNX1, SYT6, APAF1, PTPA, SGPP2, POLD4, PABIR2, NDUFB2, GADD45G, SMG1, HELZ2,
ALG3, H2AZ1, SRA1, SH3BP5L, EFNA4, PXN, P2RY2, GCGR, PHOSPHO1, SHKBP1, MIGA2, TMEM192, ESR1, ANKRD13D, PRSS42P, BRICD5, HSF5, RRAS, NEK9, TSNAX-DISC1, TMEM39B, EEFSEC, NR0B1, AUNIP, LETM1,
TMCO4, RIN1, TRPV4, ZNF414, CYP2S1, PRRT1, COASY, ADPRH, NT5C1A, DSG2, PRR18, ZIC3, OXTR, SEC31A, NPC1, SCLT1, COA6, GPRC5C, MSL2, CENPP, NUP43, ATOH8, TCP1, CNTN5, MEIS2,
RNF144A, SHOC2, STX16-NPEPL1, TBPL1, MTRFR, SLC7A10, PDXP, FMNL2, ZNF527, GRB2, TMEM74B, GLIS1, ROCK2, CENPA, KLHL36, LRRC61, TAOK2, KLHL35, UBE2S, TCEA3, PRR14L, SLC29A4, SLC49A4, TOB1, PIGS,
SMC3, RTF1, SNX2, DNAJC5, SLC39A6, CENPH, SOX1, ZFP41, PDCD2L, LRRC45, EFR3B, SACK1D, MSMO1, RITA1, LKAAEAR1, CCNT1, ARPC4, NAP1L4, PYM1, SPATA18, BCAM, FANCI, BLOC1S6, KRT7, HILPDA,
CDK9, SNX12, CMSS1, DDX23, MRM3, ARHGAP22, INAFM1, SLC22A4, ATXN2L, VLDLR, GRM2, BCAR1, PTEN, HSPE1, HTR7, TMC5, ZNF554, CAPN14, ZDHHC7, CDK6, GDNF, NTNG2, ZNF143, PEAK1, MBD3,
C2orf72, ANKS1B, FOSL1, RPL12, GPANK1, TMEM63A, F12, ZMYND11, SHCBP1L, ACTR3, PTPN9, DDX5, B3GALT5, P2RX4, PROSER3, CSNK2B, MEX3B, BCR, SLC50A1, SKIC8, THRB, ANKS1A, MEF2C, NBN, SUN1,
INPP5A, SUSD4, RABGAP1, ANAPC2, MSH5, COL2A1, ANKRD28, CCN3, ZNF761, KLF2, WNK2, CACFD1, HMG20A, SHFL, ARFGEF1, PPP1R35, C1GALT1C1, NRG1, CIMAP1D, BCAT2, GALNTL6, MFSD1, MATN2, RREB1, KIF23,
RAG1, POU4F1, TIMM44, PFKFB2, MMP16, KBTBD4, NCKIPSD, PPAN, OTOP2, TRIM52, PFKM, ATXN1L, RNFT2, ZBTB38, DPCD, TSLIG3C, RSL1D1, PRSS22, TEAD3, RNF10, SRSF6, MRPS27, RNF14, CHID1, AGPS,
OSBPL6, GNG5, SNX5, RRAGD, FHIP1A, CACNA1E, CELSR3, LIMD1, POLD1, WDR20, HEXA, HSPB1, SSTR2, ADRM1, TMEM230, CDON, SLC16A11, DECR2, MAPT, EIF4B, ETFB, PRKAR2A, REST, PALB2, PLAC8,
GRAMD2B, PMS1, GNB1, TTC17, VPS36, MED22, DLGAP3, WDR5, ZSCAN32, CRYL1, TIGD2, CPNE2, GSTM3, SLC25A28, KCNK1, ZNF41, TMEM220, CACNB4, SNED1, WSCD1, VARS1, PLEKHG2, SLC39A3, UBE4B, NUP54,
ATP2A2, KNTC1, LEPROTL1, RING1, TCTA, IL13, PRKCQ, THAP5, TULP4, NPHP4, HVCN1, ENTREP2, CLOCK, NIP7, MMAB, CNN1, EPHB2, PPM1G, ATCAY, MAPK3, SEPTIN9, FAM187A, THBS1, CAP1, RPL36AL,
TUBA1B, SORD, FANK1, CCNY, PKM, LMNB1, WNT1, TIPE3, ZBED6, PSME4, IPO11, TERT, MSI2, PVR, ABCB9, CHST10, SLC3A2, EWSR1, FRMD8, TNS3, KCNN1, USP42, ZBTB40, RAB34, VASN,
WBP1, POGK, JAGN1, RANBP9, IRF2, SGSM1, VPS53, CCDC186, RALA, DPP7, B4GAT1, SLC25A5, MAMDC4, TAFA4, FOXE1, GCFC2, TMEM231, NPY5R, TMEM42, EIF3K, PPM1A, ZWINT, NPNT, ADCY9, NFATC4,
FAM227A, MYD88, ARMH3, CPEB3, FKBP3, YJU2B, TPRA1, SUCO, HMBS, WDR54, ARMH4, FAM24B, CDHR1, CFAP210, ABCC5, ERF, ZMYND12, TRAPPC12, XPO5, PRKAR1A, FARP1, ASXL3, SYNJ2, FGF22, ACADL,
MAP3K2, ANKS6, DNAAF19, SYNE1, MAP2K4, SAR1A, HMCN1, MT1E, GOLGA4, ATXN7L3B, PXDN, BAZ1B, CLVS2, ARID1A, ZNF707, GPC2, SLC2A8, MISP3, TUBB3, TMEM248, MAP1A, MED16, CATSPERZ, THRAP3, PRIMA1,
ZNF329, ZNF501, CAPZB, RPS19BP1, PPM1B, HEY2, DYNC1I1, GABBR1, SLC35F2, DUS2, CTNS, ZDHHC15, NFU1, ACAP3, NEUROG3, EIF2A, NEUROG2, ATP5MC2, SLC22A23, SDHC, PLCB2, WRN, PRR5L, GRB10, TAOK1,
FAM133B, CEP76, EMILIN2, DNAJC30, ZNF432, DNAJC11, LARP4B, PLOD1, INHBA, ETS1, KCNJ4, SDC1, FARSA, ZNF496, SNAP23, LOXL3, DYRK1A, SGIP1, PCGF6, CEP95, FOXN2, OXR1, CMPK2, KLHL5, CABCOCO1,
PLOD2, MEIOSIN, SIDT2, ZNF267, FBXW11, PGRMC2, RUFY2, BTBD10, YWHAQ, CLPTM1, ZNF12, TSPAN31, DCLRE1C, FLYWCH1, CLN8, UNC79, MADCAM1, GM2A, SNX17, RECQL5, CIMIP6, AKAP10, KLK6, CELSR2, UBE2A,
RAB14, S1PR1, PYY, SMAD2, LRRD1, PLTP, SNRNP25, SFT2D1, MCFD2, ALDH5A1, FAN1, TUBGCP3, GPR21, SAMD11, LRP6, TMED1, KHDRBS1, SLC24A1, STRN3, ADAMTS14, NPR3, CDCA2, ATP2A1, ANP32E, NID2,
CDC20, SHARPIN, TCF12, PQBP1, TMEM263, SNN, DNAJC4, ULK3, ZFTRAF1, SACK1H, ZNF765, MEA1, PRDM5, MAD2L1, MRM2, SYTL1, GET4, CDHR3, PHOX2A, CACYBP, RXRA, MLLT6, ATF7IP, KBTBD3, DNAJC25,
H2AC11, SLC32A1, PSPH, MTFR1L, CELF5, SCAF8, ZNF177, BMF, ABCG4, CLCN6, ACAP1, RASGRP2, CENPU, ABHD8, CTBP1, BARD1, RPS28, USP7, PLAC9, BOLA3, AP4M1, PGR, EVI5, GSPT1, MAP7D1,
BCCIP, WAPL, EMC1, GLMN, RBM45, TRIM17, RBMS3, NSMCE2, EIF6, AACS, SYNCRIP, SAT1, BRCC3, NHSL1, MRPS24, PTPN14, CKB, TUBD1, ADAMTS3, CGRRF1, ATM, RTL8C, POLR3G, CCDC125, HSPBAP1,
KNOP1, EPHA1, CHST9, DENND1B, CLDN23, TBK1, UBL3, PLXNC1, NPDC1, HOXA9, CHDH, SNX21, CCDC77, OSGEP, IBA57, SFXN4, NGEF, NOL8, SPAG5, SLC35B2, CRTC2, PROS1, SEC14L1, CXCL3, HPS1,
ROBO3, XRN2, WLS, TTC21B, DUT, OSBPL10, IRX6, PEG10, ATG3, KMT2C, MOGAT1, GPR160, RUBCN, IHO1, SLC30A4, ABCC1, LONP2, MAPK8IP1, SNX25, ZNF628, CSPG4, SLC6A1, FUNDC2, PSEN2, MIR1915HG,
RPS17, CFL2, FMN2, GFOD1, ALDOA, DNM2, LCN2, ZNF789, UGGT1, H3-4, NSD1, NPTN, FYCO1, MTMR14, PAAF1, RAPGEFL1, EPO, ZSCAN10, RNF4, ATP1B2, ZC3H11A, GPS2, FIS1, MRPL39, TUBB2B,
ZCCHC14, AURKA, HEMK1, RAC3, MTRES1, HACD1, TAF15, MARCHF7, RTN2, ALK, ARMC7, PRSS23, KLF3, SLC5A3, OGFR, ATP6V0B, AP1S3, DUS3L, CYP2W1, SRP68, PCGF3, ANK3, WNT7A, POU3F3, RFTN1,
PPP1R16B, BECN1, PLEKHM1, LZTR1, MYO1F, ASCC2, TPD52L1, SVIL, SDHAF2, SEC11C, HTATSF1, CS, FAM43A, UBAP1, CHTF8, POLR2C, OIP5, CDT1, ZNF696, XXYLT1, PPAT, TRPA1, EARS2, NRGN, CSRNP2,
KHDC1, SPTLC1, TIGD3, RLF, INTS12, MRPS30, UBAC1, ALDH1A3, DRAM1, DHX30, CIMAP3, MACF1, TTC23L, KCNC3, RAD17, DENND10, GNG7, HPN, TRAF2, TRPM4, NPEPPS, ACTR3B, PER3, COL4A3, MRPS2,
ZNF248, CCNL1, HPSE, MFSD12, KCNQ2, FSTL1, GPC1, TRIM62, TCHP, LAMC1, MSH3, RWDD4, RRN3, DENND2C, MRPL20, PRMT7, DNAJB1, YWHAZ, FBXL7, PLK3, DNAL4, RCC1, AQP4, NAGK, RGS16,
HNRNPUL2-BSCL2, SHROOM2, CRY1, RUNX2, KLK11, S1PR2, TMEM217, MSTO1, ADORA2B, OAT, CEP126, TMEM68, PHLDB2, SBK1, NADSYN1, CRACDL, HOMER2, TIPRL, DMTN, PAQR4, TAS1R1, CHAF1A, ENKD1, RANGAP1, DLST,
PLOD3, CPLX2, CCNDBP1, CPAMD8, ARHGAP29, CRBN, ABTB2, DIP2C, ADA, CDK11A, KPNA5, MED17, SFI1, EGR4, CCDC85A, ZNF83, SPATA22, KMT5C, SIRPA, TMEM38A, ATP13A1, STRIP2, ELP6, FN3KRP, MON2,
PLEKHH1, PIAS1, KLHL13, SLC31A1, LIMD2, ZNF398, RGS20, CBX2, IGF2BP1, FNTA, TSC1, AXIN2, FAM168B, WDR6, AP3B1, GLI2, KCTD11, PLEKHO1, CANX, TTC9C, GOLGA7, SEC14L4, KIAA1210, PRICKLE2, CACNA1A,
ZNF236, YAP1, MCM3AP, TEX261, TBC1D9B, ZNF580, IGFBP6, TSPYL2, ALCAM, RPL26, WNT3A, CARMIL1, LSM14A, TIMM17B, FAM135A, GSTA4, ZNF691, MTPN, IL17RB, PIP4P1, MGME1, GPHRB, PTP4A3, RFX7, VIPR1,
CROCC, CYB561A3, PCBP4, CDH24, CARD14, DACH2, SRRM3, NAXE, TFEB, CHD2, PRKCI, ELF2, TTC8, SF3A2, STX6, AMOT, TEX10, SPINK2, NUDT3, FAM193B, CIAO3, RASA4B, ANGEL1, ZNF518B, CTH,
CGB7, C1GALT1C1L, NOS1AP, RBMX2, SHISA7, RPRD2, DCAF15, ECE2, CENPBD1P, SMURF2, KATNA1, LMBR1, FOXC1, C19orf48P, CEP41, WIPF3, SRBD1, NTN1, HSD17B10, ATP2B3, FAM171A2, GPRASP1, AZI2, KLC4, BIRC6,
SNRPD1, ALMS1, FCHO1, CTSH, IL13RA1, GPR83, ABCG1, LYPLAL1, GRAMD1B, SDHB, BNC1, TSC22D2, PDE5A, PKD1, MTMR2, TMSB4X, CHMP1A, C19orf47, MYCBPAP, HELZ, STX2, CH25H, DPY19L2, SPIRE1, IL6R,
HSF2, AASDHPPT, HIVEP2, CTNND2, SGO2, NTPCR, B3GNT5, FHOD3, CORO6, NIPAL4, ARFGEF3, MSANTD1, HOOK1, LNX2, ZZEF1, SALL1, CRISPLD2, RPL23A, FLII, PALLD, MPC2, ZPBP, BOP1, KLHL32, MIEN1,
SYCE3, SP9, TMEM229B, GCLC, CHCHD4, CHN2, ZCWPW1, SRGAP2, LRRC4, NEK3, PAK3, TUFM, ICA1L, SERPINH1, MAN1A2, TMBIM4, FAM204A, DLGAP1, TBCK, XK, ALDH1B1, ABTB1, DDI2, AMMECR1L, PDZRN4,
PKD2L2, TRDMT1, GMPS, ZNF644, ATP9A, WDR27, LDAF1, GPAM, RAD23A, PLPP5, ST6GALNAC6, ZC3H14, JDP2, LRRC14, BZW2, SPSB2, ST3GAL1, GDF5, DYSF, LGI4, YEATS4, ENSA, TJP2, RIMS1, CAMTA1,
KIF16B, SNX30, BUD31, SPACA1, IL10RA, PCDH17, PBX2, RAD9B, SNX10, STAT5B, DNPEP, GXYLT2, NR4A2, GIPC1, PARVB, IMPG1, POLD3, PHLPP2, FAHD1, MYRF, NDUFA3, TACC1, PCYT1A, MAST2, MYL9,
SMIM20, MAL2, ARPC3, CLASP1, PRAF2, ELMO2, IL17RA, HOXB5, PALM, TEP1, EXT2, ATG14, RABGGTA, GARS1, CLDN1, ACER2, STMP1, TPD52L2, PRRG1, SPATA7, POFUT3, SLC12A6, WBP4, SIX4, MRPL19,
MRPL21, AEN, PPFIA3, ZMYM5, COQ5, CTSC, N4BP2, RPS15A, SPPL2A, SUMO3, MASTL, FOXB2, KCNH8, CFAP298, MRNIP, CYP4F22, IQCB1, NAGLU, C1QTNF2, PRPF6, USP31, TRMT44, EIF4EBP1, SOHLH1, EGR1,
TMCC2, RIPPLY2, KCTD2, KCNT2, INPPL1, ARAP2, NEGR1, SUFU, DECR1, EVA1C, MTF2, MPHOSPH9, BHLHE41, USP11, RNASE4, PDE9A, INPP5F, IL11RA, ABHD11, GTPBP6, PAM16, DSN1, ENO2, TLCD5, ZNF140,
SMIM12, DCAF8, MAML1, GPSM1, TPBG, HMGB2, NOTCH2NLA, TTC33, CEP55, ARPC5L, PHLDB1, ZNF771, CPVL, RBM10, NRN1L, ADAMTS18, STYX, GDI2, ADRA2C, VSIG10L, HSPA8, CTNND1, FRMD3, ATF5, SLC30A2,
SLC71A1, SMG5, MTF1, NDUFV2, NOP53, RABAC1, TEAD4, CDC25A, TWIST1, AHRR, DYNLT2B, USP43, ZDHHC17, AGAP2, ADRA2A, BRME1, GAS7, LAPTM4B, STIM1, PRKAB2, DAP, RSBN1L, DIXDC1, DHX15, TMEM175,
ZBTB5, GPR146, TPD52, UAP1, ODC1, KPNA2, IDH1, WDR87, FIGN, DGLUCY, ERLIN2, KCNS2, XKR5, DGKI, FGF8, FAR2, HS3ST6, NAB2, HIRA, RSAD2, CD276, TMEM45A, LGMN, SBF2, WFDC2,
TARBP2, YRDC, TRMO, PAWR, KLHL23, PITPNM3, SGCB, CSNK1D, SBDS, MYORG, C14orf119, IMP4, HDHD3, GRPEL2, RHPN1, MKX, ALG11, SNX7, CPLANE1, ASB3, MGRN1, NR2F2, GBP5, DBF4, RGS10,
RPUSD3, DEPDC7, ACOT11, MTERF3, ATG12, ZNF804B, CHMP4A, ARL8B, SKA3, AGBL5, LRRK1, SEC24A, CUTC, PALS1, ZSCAN30, KCNH5, EXOC7, HSD17B8, TEDC1, SHPK, ZDHHC20, FBXW7, CELF6, JMJD1C, CELF3,
KLF13, ZNF133, NAGA, LTC4S, USP38, DMTF1, MAP1S, HPCAL4, GUSB, CCDC57, LCN12, TRNAU1AP, TAF10, PTPN12, VGLL3, JPH1, LBH, ARHGAP17, GSTZ1, TLE6, TCEAL4, LYRM9, HNF4G, SS18, BAIAP3,
PSMD8, MEIS3, PATJ, ZNF799, MTCH2, BARHL1, STRADB, SLC29A1, TBX21, TSNARE1, PRDM6, TLCD4-RWDD3, SMTN, NET1, FBXO2, ATAD2B, LAT, NKIRAS1, CDC45, PMM2, SMU1, CPSF2, KBTBD11, SKA1, HSF2BP,
ANKRD13A, GADD45B, CCDC183, IL6ST, CTSB, DNMT3B, PDXDC1, ARL5A, LRRC49, JUNB, MEGF8, RALGPS1, DUSP15, KLHDC4, HOXA5, ZFP36, MELK, PSMG1, ZNF408, RASL11B, ANKLE2, ZNF250, WIPF2, UBE2L5, RPL5,
CDK5, GPBP1L1, GNPDA1, POU6F1, SOCS7, ANO10, U2AF1, SAR1B, FANCL, ITGA4, SERPING1, RNF167, S1PR3, SPOCK3, CERK, METTL25, MAPK14, SYT5, DMAP1, SNX27, NOVA1, ATP23, SLC35B1, FAM13A, COXFA4L3,
PRTFDC1, STX5, CD83, AMN, RPAP1, STXBP2, CDCA7L, HNRNPD, TCF7L1, NUDT4B, STEAP1, TULP1, PITX3, MRS2, MINDY1, TNIP1, SORBS1, SFTPC, WDR45B, FBXW5, GFPT1, CMC1, DOCK6, NOS3, MAP4K2,
RAD52, DNASE1L1, TIGD7, EML4, NCOR2, ACVRL1, TRAPPC2L, NEURL3, BEND3, SLC9B2, PRKCZ, PGM3, TUBGCP4, EIF2B4, PPP5C, ATAT1, ZNHIT1, PLXNB1, SCO1, BTBD2, TMEM128, TMEM165, NCAPH, FIBIN, KIF13A,
MAGIX, CADM2, H3-3A, QSER1, PREB, EED, DOC2A, CAB39, RPP38, USP53, COMMD8, PTOV1, NTHL1, ITGAE, ATP6V1B2, PIM2, CYP4V2, HEYL, TUSC2, DCLRE1A, PSMD13, PIPOX, RTEL1-TNFRSF6B, C2orf42, DLG5,
SNX32, FAM228A, DPF1, SAMTOR, NFKB1, ATP6V0D1, CMIP, UGGT2, GINS2, MRPS33, SCRN2, ART5, TCF19, DSC3, COX15, SMIM15, LDOC1, MRPL16, KIN, RFXANK, CDC42EP4, UQCRH, MRPL55, ATP6V0C, TNFRSF1B,
TECR, DHTKD1, SP5, LEMD2, INTS10, TP53INP1, GMCL1, TMEM219, MYLIP, HIPK3, ADGRV1, GHR, NEXN, FAM227B, SMC1A, DPY30, UBB, BUB3, SYNC, PPP2R5C, HARS1, VAMP3, ZBED1, CYP27C1, SEZ6L,
TMEM37, ENO3, KALRN, JSRP1, STARD8, IGFBPL1, SCD, CLCN7, ASF1B, SCFD1, G6PC3, WIPI1, EIF1, DCAF4, SOX7, FZR1, TMEM25, PIMREG, DHX58, NELL1, NALCN, PDLIM2, TTC16, TMED7, TMEM126A,
STX1A, CALY, SLC17A9, HOXD11, NUDC, TRAPPC5, TEAD1, CRAMP1, LTBP2, COPS5, FBRS, STAP2, SPRY1, LRRC43, VWA8, MPC1, IDI1, FBXL14, CNTNAP2, TMED5, PROX1, TTLL1, KY, NPIPB2, PRSS21,
PPHLN1, CANT1, MYL12B, NXF1, CCHCR1, PTHLH, IFT74, UQCC6, NDUFC2, NEMP1, NHLRC3, FXN, CDK17, WDFY1, CHCHD6, PRR12, GSKIP, ABCA2, PPT2, EEF1AKMT4, FOXF2, QTRT1, ZNF362, WDR11, MDH2,
NR1I2, POFUT2, DIAPH1, HORMAD2, SLC2A13, STARD9, TMEM65, PAQR9, NDE1, NQO1, CASP9, GTPBP4, CLDND2, KITLG, GPRIN2, ZNF462, DCP1A, FOXP1, KCNC4, ICAM1, NXT2, HEATR5A, MME, TMEM242, LIG4,
BTBD9, OSBP2, TMEM203, HACD2, POM121L2, RBM14, GPR155, HAUS8, SNRNP40, LGALS8, EFCAB13, PRPS2, CXCL16, NTN3, MYCBP, EFHC2, SLC8B1, PTBP1, SZRD1, UBE3D, TMEM177, POLR2E, SEMA6D, MGAT4A, KCNK4,
SYNJ1, NCOA4, TCP11, COX6C, ALAD, ZNF579, ADCY8, POPDC1, BRD9, CRCP, PHACTR2, ZDHHC22, CARMIL2, TRIM47, ANTKMT, AK7, SRPK3, DYNC1LI1, ELOB, CUEDC2, ZNF497, UBP1, HSDL2, PISD, GPT,
MPDU1, S100PBP, TSPAN33, ZNF24, MORF4L1, ATP5MC3, PKMYT1, TMEM117, MACROD1, FN3K, DUSP18, AP5M1, PRKAG1, TNNI3, UBE2J1, AVPR1B, BCKDHB, DLAT, CDC14B, ATP5F1A, NR2C2, COTL1, EEF2KMT, CAPN5, TGFBR3,
CORO2A, ZNF276, EIF3F, SH2B3, FADS3, CENATAC, SECISBP2L, PRDX6, IL10RB, SEC11A, LAMTOR2, TAFA2, PRSS57, ANGPTL4, MFN1, R3HCC1, BMS1, BSDC1, FAM182B, DUSP7, PSRC1, AQP3, MT-CYB, IFNAR2, XKR9,
LFNG, AMN1, PIK3AP1, WDR45, TSACC, COA3, CYB5R4, PPIL6, SP3, FAM174C, HHIP, SEC14L2, RSRC1, HIGD1A, NOM1, SDR39U1, DMXL2, BEND5, SMPD1, MAPDA, ATP5PF, BMPR2, GPR157, APBB3, ZNF641,
ARHGAP8, APP, C8G, SLC25A11, TBX2, ZNF365, NELFE, DLG3, PKN1, RERG, CLDND1, ACP6, ASMTL, RAI14, SLC27A5, GPR6, VWCE, FKBPL, TMEM216, CNPY1, FCHSD2, ZDHHC5, GADD45GIP1, SH3BP5, GALNT6,
VPS9D1, ZNF385C, NXPH1, KHDC4, SLC68A1, PALD1, H1-10, SNX8, PLD1, SPATA33, RBX1, RPL6, CFAP119, ELK3, RRP7A, FAM47E, ZNF148, DNAJA1, HDHD2, GLB1L3, UPF2, DR1, ZDHHC23, EXD3, BAZ2B,
AVL9, SAP30L, CAMSAP3, SLC35E1, SGK3, FJX1, GRID2IP, C19orf44, EPHB1, USPL1, ACAD10, AVPR2, SRP9, ZNF875, MAP3K7, YARS1, UBAC2, FES, LRBA, FHIP1B, LTBP4, ENO4, EOLA1, SLITRK3, PARP6,
MBOAT1, BIK, MADD, RP2, HSPA1B, MDM4, CLCN3, CDPF1, IFT38, KDF1, LMF1, ASL, TGFBR1, CHCHD3, ZC3H4, PHOSPHO2, ZDHHC3, IFT27, ERGIC1, STOX1, MAOB, PEAR1, PRXL2B, PAQR3, TERF2IP,
HPF1, FEZ1, RFFL, ABTB3, IFT20, ETV2, EEF1AKMT3, GRIK4, ACY1, MESD, GNAL, CGNL1, HNRNPL, ADAMTS20, BRD3, DNASE1, FKBP4, KRT8, SULT2B1, RPRM, ELAC1, RTN4RL2, SHANK1, NAIF1, PTGDS,
DTX1, ABHD10, ANKRD13C-DT, TBC1D30, CPLANE2, PPP5D1P, SYN2, TFPI2, INAVA, TMCO1, CRIPT, EXOSC7, FBXO41, SPAG9, PRELID3A, STAM2, PPP2R5B, IDH3A, METAP1, ZNF853, PNMA3, SELENON, CD82, RNF7, KLC3,
PCTP, PIP4K2B, DYNLT4, TLCD3B, SLC75A1, TMEM191B, POLH, EPS8L1, NARF, IARS1, ETNK2, FBXW4, ADCY4, LYRM4, CCND1, MROH5, IER5, PDLIM7, BCL10, XKR8, FTCDNL1, GSN, LRRC8B, SMOC1, NAT9,
SPHK1, E2F1, PREX2, FKBP11, TRMT61A, TTC39A, ATP13A4, CENPE, ZC3H15, SMYD4, ZEB2, MARF1, PEX1, PFN2, BMP8B, MCOLN2, ACOX3, TBC1D16, CASTOR2, ATP2A3, DHODH, ANKAR, ITPKC, DOHH, TM2D3,
HOXD10, FSCN1, ENO1, ELFN2, HK2, CEP78, CDK11B, OVOL2, ARPC1A, TGFA, DBNL, WDR90, HM13, ATP5F1B, HTR5A, NEIL2, ZNF503, TSEN2, FOXI3, C6orf62, HEBP1, RAB18, METTL6, SRRM2, CRACR2B,
H2AJ, FIBP, ZNF23, EIF4E2, KANK3, AMACR, GLRB, DDX3X, PDE8A, ARFGAP3, HGH1, PPCS, HARBI1, ZNF114, ATF3, RNF138, TTLL11, DZIP3, PSTK, DCUN1D1, SEC23A, NEO1, SLC38A12, IQANK1, C14orf93,
RMDN3, ARSD, ZBTB49, SARM1, MYO1C, CCNE1, ARHGAP45, VSTM2A, PDLIM4, ZFAND2A, PLEKHG6, INTS11, AK4, CCNK, MCMDC2, SLC25A14, MRRF, PDE4C, KLHDC9, H1-0, UBC, SYVN1, TLE3, ZFP2, WDTC1,
ABCB10, SLC16A12, CCND2, KBTBD2, AMER3, CRYBA2, LEKR1, SUGT1, KLHL26, SVOPL, DICER1, DESI1, OSM, PSMD6, CHAD, AP4S1, AAK1, FNDC10, OTUD7B, CCNB2, CBFB, SIRT7, ECI1, VPS8, SNX22,
ASIC4, PAK4, ADAMTS10, CUX1, ADRA2B, MYC, TMEM53, GBGT1, DYNC2I2, FGF11, KPNB1, H2BC12, NUDCD2, EIF2AK2, COG5, ENTPD7, NHERF2, VPS35, PDS5A, PHYKPL, DCP2, TMEM59L, SIRT6, FBRSL1, POU2AF3,
CYFIP1, KIF17, RNASE11, ARTN, CFAP43, IRF3, SLC30A3, C1orf174, OSBPL8, C19orf38, EXTL2, ZNF382, GNPAT, TBC1D17, ATOSA, KSR1, MT2A, EFEMP2, MDN1, SETX, PKP2, H2BC26, PTPN1, PRDX2, DDX59,
SMAD9, EHMT1, NOXA1, ST8SIA2, RABEP1, ARNT2, TMOD2, NEBL, AZIN1, PDCD6IP, ID3, ILKAP, JRK, EMC3, ZNF232, LEFTY2, ENHO, RCOR1, YIPF2, PKNOX1, ZFAND3, PFKL, PAX2, NETO2, MECP2,
PALM3, DCTN1, MT-ND5, GPX1, MRGBP, MID2, OLFM1, CEMIP, DYNLT2, GUCY1A1, NRM, TSNAX, PUM2, FAM53B, PTPN23, PRRT3, CAVIN3, PI4KB, CHGB, SPMIP8, CEP70, GCAT, VEZF1, AKR1A1, SH3BGR,
PLK1, WDR12, KLHL7, DPYSL3, DCBLD2, ARHGEF25, ADCY7, CCDC82, SNX29, B2M, EDC3, IGF2BP2, KDM7A, SPATA2, CBY1, UBE2B, MAN2B1, TMEM123, ABHD17C, KMT2E, ITSN2, PSMC2, TERF2, CCNQ, TUT7,
RBM47, HCCS, PGF, XPO4, POMGNT1, NR2F6, TWF2, SLC35D4, CDHR2, ARCN1, LRRC41, DDHD1, NMRAL1, C1QBP, SLC46A1, CRTC1, MDGA1, ACACB, TSGA10, PDE4A, MAPRE2, SLC25A26, LARP1B, MARCHF4, KCNIP1,
ZNF346, TRA2B, HCFC2, ETAA1, NUDT10, PAQR5, CARD11, PTPRO, TUBGCP2, TSR1, RWDD3, CEPT1, MLYCD, EPHB3, C22orf23, FAM124A, PTH2R, RPLP2, DDIT3, MAX, STAB1, PSMF1, EBNA1BP2, HECW2, POLR2A,
CCSAP, SGPP1, C9orf78, LIG1, KCTD16, GIPC3, LRIF1, FOXJ3, GNG4, POFUT4, CEBPG, POLR2B, ZNF213, DCPH1, DBP, STARD4, MYH7B, CAPZA2, SPHK2, CALCOCO2, SPG21, CFAP46, SAP130, SIRT5, NEFL,
CPEB4, CEP85, ORAI2, ACSS3, UBE2H, INPP4B, DIAPH3, ZWILCH, GATAD2A, RBM44, HPS4, WAS, KEAP1, SMIM29, PIK3R3, PCMTD2, TZMP1, SCAMP5, NOMO3, ANKRD18B, OVCA2, WDR81, KIZ, SLC12A4, NPW,
CNR1, STARD6, ACSF2, ACOT9, SCNN1D, HOXD9, RPL22, NFATC1, NPRL3, TRAPPC3, OPLAH, PIBF1, ZNF653, ATPSCKMT, KCNJ8, ASPHD1, MEGF6, P2RX6, RABL6, SLC25A51, MTG1, RAP1B, CACNB1, WASHC2C, FBP1,
PPP1R42, TMA7, NUDT14, NSL1, SAYSD1, FER, SUN2, EEF1AKMT2, DTWD1, PIGU, IMPA1, RIC1, TKFC, VAMP4, CFAP53, RNF170, CSGALNACT1, CTTNBP2, FGFR4, ST6GALNAC4, TP53BP2, LARP1, PLCXD2, PTGES3, CACNA1D,
YJEFN3, ZNF142, PDCD5, MIS12, ARHGEF37, TGOLN2, ZNF7, RABGEF1, EPSTI1, GLUD2, EEF2K, KLHL27, PPP1R18, TIMM9, DPP6, TRIM41, MTCP1, ATP8B1, ATOH1, PRMT8, SLC16A13, PLXNA4, THOC2, PNRC1, HNRNPH3,
KLC2, TBX20, TRIM35, NREP, PHPT1, DAB2, KIF18A, ARMC6, PTPRB, HIBCH, LEF1, KDM6B, LRRC27, DCLK3, SAP25, PRKRA, SIGIRR, HMGB1, IFNAR1, PTGIS, RAB39A, DAG1, PRKD3, COMMD10, PIGX,
GNA12, DGKA, RESP18, ZNF480, SLC2A4RG, AGPAT1, ZNF699, USP2, SGMS2, MALT1, TMEM86A, GPR27, ERCC6L, EP400P1, TACC3, RGL1, RAMP1, ZNF668, SLC26A11, HYLS1, GATA6, KRABD4, NR2F1, MICU3, SIX5,
B4GALT6, EFCC1, NCK1, ATXN7L3, KIF4A, LSM10, CAPNS1, MANEA, EBPL, PDIK1L, ABCG2, WDR48, PLIN5, MAZ, OTUD4, PHF2, SAMD12, SLC35A3, BLOC1S2, ATG2A, FAM185A, USH1C, METTL23, NF1, HOXA6,
ARL16, PACS1, UBL4A, LAMC2, RAP1GAP, PNCK, SAFB2, WDR62, FOXA3, ROM1, IL17D, HNF4A, OGFOD1, SKOR1, NDUFS1, TINCR, DDX6, ELAC2, CCT7, DNAH11, CHRNB1, BRF1, SNX14, NECAB1, KATNAL1,
MGST3, SUPT5H, NOXO1, AXDND1, PERM1, AS3MT, DIPK1C, CEMP1, DPEP3, CYB561D2, TLK2, SELENOW, LIG3, S100A11, EXOC2, VASP, RO60, TUBB6, SLC38A10, PARP12, CCDC178, DGAT1, ADAMTS19, NUDT6, STK16,
PACC1, AMMECR1, ABHD6, RPS3A, AHI1, ZNRD2, UPP2, CCND3, PPP2R5E, MTNR1B, NUDT16L1, PDLIM3, DTX4, KIF2A, MAPRE3, MTUS2, AFF1, DHX9, EPHA8, OSCP1, HMG20B, GTF3C2, DMD, FAM78B, TAB1,
MARCHF6, UQCRC1, TMEM33, DEPDC4, KRABD2, HMX2, NUBPL, MARK2, ABCA7, TAF5L, USP10, MYL11, NOL11, SLC16A14, SCARF1, AKAP5, SIPA1, GRPEL1, GCK, TMEM141, NUTF2, COL1A1, ZNF852, GJB2, TRERF1,
ZNF174, TNFAIP8, WNT6, MIB1, TTC7A, RAD54L, RPP40, CDIP1, BMP1, GABRB3, MVB12B, ZNF606, STK24, LMAN1, ADAMTSL3, PITPNA, TMEM266, PDCL3, PML, LPAR1, MAT2B, H2BC17, PGBD3, HOXD8, FLNC,
PIKFYVE, PAFAH1B1, CLDN16, HPCA, PFKFB3, CACNA1F, MACO1, TRIM26, ADCK2, FAM3C, PNMA5, GK5, COPB1, KCNB1, MCUB, SLFN5, NXT1, TYRO3, SBNO1, RIIAD1, STX11, TLX1, EPHX3, TPSG1, ZNF786,
BLM, EXOC1, IRS1, TRIM39, TMEM80, BTG2, TBXT, STARD3, FAM199X, LYSET, FIG4, NFE2L1, IL1RAP, TACC2, RABEPK, FGFR2, FAM13B, IRAK1, EPHA5, COXFA4, PIAS3, CTTN, CPSF7, ZC3H3, ANKRD36B,
CCDC106, COMMD6, KDELR3, SATB2, SUGP1, DRD1, SLC37A1, SDHAF3, DOCK3, IQSEC2, CTDP1, AP2S1, SLC6A8, GFI1, C17orf107, BFSP1, YIPF1, SOAT1, KDM1A, TOX2, TSTD3P, PGAP2, STX12, PIK3R1, SEPTIN4,
SFMBT1, ANKRD11, MYBBP1A, CHRD, SETD9, MATCAP2, ZDHHC18, ACADS, VPS28, CFAP99, THOC1, VDAC3, CFAP54, NOD2, PMPCA, DND1, DHFR, TBCB, SNAPIN, SLC37A2, PRKAR1B, TRBJ2-5, HSPA6, GOLIM4, MTAP,
ZBTB22, MARCHF3, SDHD, TINAGL1, RNF19A, DNAJC2, TNIP2, ZNF513, XPOT, KTN1, HSBP1, C2orf68, SETD4, NEFH, NFKBIB, ZNF783, CDCA8, CPTP, GPC4, TMEM167B, PITPNM1, PODN, IP6K1, SHB, VPS18,
TCFL5, FHAD1, GLIPR2, LRFN2, ZBTB1, IL4I1, NKRF, CCDC34, LUC7L3, HSPA14, CDH2, SH3PXD2B, DHPS, MTERF2, NR5A1, NBL1, TNRC6C, GREM2, CLPP, FTH1, PURG, VWA1, ULBP3, LHX6, NPAS4,
STAM, SLC25A4, WDR70, FASTKD5, TRMT2A, RBM18, NUDT12, ARHGEF2, NUP85, ID2, HSD17B4, MMD2, FOXF1, SLC25A52, SMARCD2, FMNL3, VGF, RCCD1, PSMB8, COQ6, ATP11B, SHCBP1, PRDM2, SLC25A21, UNKL,
UBQLN4, ZNF891, ANKH, FBLN2, PACRG, ATIC, CIAO2B, COX6A1, BBC3, CYGB, ESPN, LRRN2, HNRNPU, TTC28, DCAF5, ETFA, CLIC3, ARF3, GSTP1, PABPC1, TBC1D8, BRI3, UNCX, CYP2E1, BRAP,
SPSB1, ST13, MMP28, RNF215, PIP4K2C, QSOX1, ZNF605, H6PD, CLTB, CLTCL1, UQCC5, ACTR8, NGRN, TNIK, ZNF792, NUP62, POLRMT, REEP5, KIFC3, BCKDHA, ZNF622, AK2, FLOT1, CC2D2B, NOP9,
DIS3L, STK3, TXNL4A, TGFB1, TMEM134, SIAH1, SPOCK1, PPP1CC, QPCTL, CHCHD1, AAGAB, STK40, SAV1, MAFB, TMUB1, THOP1, BPTF, MAP3K4, MYBL2, ANKIB1, STXBP5, ICE1, OLA1, HOXB3, RFT1,
SLC36A4, CYBRD1, SAXO6, ZNF217, SPRED3, LIPT1, BICD2, ARHGAP11B, ERBB4, MYG1, FEN1, TCP11L1, ADGRL3, TRIM68, TBC1D7, VAX1, IZUMO4, TRIM59, MAP2, HTRA2, CGGBP1, GNPDA2, ANO5, UBTF, ADH5,
RBM15B, ACBD3, GPX4, AP1B1, ANO7, FGF13, DMRT3, NADK, DRG1, RALGAPB, SEPTIN5, BUD13, RPS16, PCCA, MFSD8, SLC30A5, ONECUT2, PSMC4, GAS2, CNTROB, ISY1, SYNDIG1L, TRAPPC1, SLC35C1, CFAP77,
ERCC8, TLE1, PER2, B3GNT8, CYP46A1, ABHD14A-ACY1, ZNF451, GYG1, AFDN, GRAMD4, FNDC3B, CXXC1, MAK, STAG2, EEIG2, CEP131, FAABTP, ARPIN-AP3S2, TMEM179, ALOXE3, KDM3A, GNL1, DPY19L4, PHKA1, TMEM54,
CERS1, TSPAN15, TTLL13, HERC1, SLC9D1, ZFP62, IRS4, CHL1, NAPEPLD, CFAP184, TOR1A, SAMD14, PICALM, PTRH1, CBLB, SLC35E2A, EGFL7, RNF166, LGALS1, EPN2, KCTD14, C11orf98, GPR12, CHAC1, POLE4,
HEXIM2, PATL1, PLEKHA3, RUVBL2, PCNX4, C2CD2L, TMEM147, KLC1, SRSF7, ADAP2, RCC2, GTPBP2, PAX7, BCL6, COL25A1, SIPA1L3, TAF3, PYGO2, LIFR, RELT, CORO7, CLP1, DNMBP, ADHFE1, EEIG1,
SCLY, CIAO1, AMFR, DLEU7, NRAS, SFTA2, RDH13, CFAP91, APC2, MAST4, MRAS, PPFIA1, RPL37A, PTAR1, BCL9, RPL39L, ITGA2B, TMEM182, TBX3, CSTF1, NAV1, RPAP2, ZDHHC9, ADCK5, RAD50,
MTCL2, TST, KIDINS220, TMEM88, LMAN2, LSS, RGCC, IK, EDARADD, ZFPM2, MYDGF, TCEA2, CCNP, KNSTRN, THBS4, ZFP14, MXRA7, ARIH1, CIP2A, PUM1, GPATCH2L, PPP1R12A, OBSL1, KIAA0040, LRFN5,
APOO, HSPA2, RHBDF1, SWT1, CEP295, LAMA2, RGS9, ACTG1, MX1, RNH1, RIPK1, NFIB, ARPP19, NPTX2, TSC22D4, CAPN12, RPL26L1, FOSB, SP8, JMJD4, LOC730098, CORO1A, INSIG2, TXLNA, DUOXA1,
TOM1L1, RASD1, TOGARAM2, RGS7, KRIT1, ARHGAP21, KCTD5, SLITRK5, PRKG1, FRZB, RFNG, SPC24, RSPH14, IST1, DCAF11, RFC2, CELF1, EIF2B1, GRK4, SLC16A2, NUMA1, RILPL2, NAT14, DSCC1, CCDC146,
CCDC62, DCBLD1, RPS3, CCDC92, PAK5, TMEM170A, CD274, TGFB1I1, LEPR, NACC1, RASAL3, CDK3, PMM1, DPYD, VSIG10, ATP6V1A, WDR97, ATP6V1H, CRYM, RICTOR, RGS5, AGBL4, ANKHD1-EIF4EBP3, ASIC3, SERINC5,
CDKN2D, WDR59, WDR31, RIBC2, SHISA8, AIMP2, ZBTB24, OLIG1, TSTD1, SERP2, GPM6B, TFAP2C, MYEF2, GATA4, CRIPAK, GUCY1B1, ITPRID2, DNASE1L2, CD72, RB1, ZFP69B, SPACA9, ATP13A3, FAM221B, ANKRD44,
KCTD21, CLPB, HDAC1, METTL24, GUCD1, PNO1, VPS26A, WBP2, BLVRA, POGLUT2, LPCAT1, GDAP1L1, SNX31, CHPF2, BORA, PLXNA1, PIP5KL1, ZBED8L, CHD7, UBE2E1, HADH, AGTPBP1, CACNG8, DPM1, SPTBN4,
MLF1, AMPD2, BCL7B, DNAJB4, PSMA1, TMEM61, AKAP8, RNASEK, CPED1, CSKMT, EML3, PTPRM, KPTN, BASP1, CDC27, CELSR1, NBPF3, ECEL1, ARHGEF12, ISM1, COL6A2, LSM7, POGZ, PLXNA2, HECTD4,
PPM1F, CLTA, ZNF467, UBXN2A, NEIL1, MAPK15, ISOC2, EEF1AKMT4-ECE2, SH2D3C, PRICKLE4, C6orf132, SARS2, NMU, ZYG11B, EEF1AKMT1, INSR, HOXC6, VIM, CHODL, MZT1, NFIX, LURAP1, DCDC2, SSBP3, GOT1,
MTX2, TTLL9, PIP5K1C, MCHR1, TMEM243, SEMA3C, REPS2, FGFR1OP2, NOP56, TRPM7, PACS2, PIP4P2, IGFLR1, TIMM22, CHMP2A, APBB1, PRR22, KIF7, CDC20B, FAM131B, SELENOV, EIF2S2, DMWD, CCDC30, TMED9,
ZNHIT6, HAPSTR1, IL23A, CAGE1, RPL17, PCMT1, PSTPIP1, SIMC1, RPS6KB2, THOC7, LRRFIP1, CLSTN1, ADD2, SAP30, OCLN, GMFB, ADRA1D, SLC35F1, RRM2, XPO6, GRTP1, CRNKL1, SERF2, UTRN, RBPMS,
MRFAP1L1, ILF2, ERRFI1, COQ9, INCA1, MOSPD3, RIDA, STAT3, RBM33, LGALS3BP, FADS2, POU3F1, TBC1D10A, FOXD1, ZFX, TET1, NHEJ1, ZNF516, SYNGR1, PAG1, C2orf76, LRRC63, PTGER1, MRPL51, MAN2C1,
HLA-B, EPN1, METTL2B, ZBTB37, PPA2, ATXN7L2, FUBP3, TM7SF3, PAFAH1B3, CD109, HS3ST3A1, ARID2, ZNF30, LLGL1, OPRL1, MST1, SURF4, PCDH9, NIM1K, MCF2, TUBG2, METTL9, MARK3, TM2D1, TCF4,
CKLF-CMTM1, RNF180, NXPH4, HNRNPR, EPHB6, DHX34, PPIB, RALGAPA1, WDR13, ABCB6, TP53I11, PRSS45P, HAUS3, BMERB1, RBBP7, MOCS2, TRIP6, OMA1, G3BP1, ATP5MJ, PDE1B, ZC3H12A, ZNF77, DENND6B, TESC,
CCDC51, DCUN1D2, DMRTC2, MTLN, CDK20, CCDC88B, GALNS, SMIM10L1, APIP, PLA2G15, TH, ZNF557, PAH, YY1AP1, TXNDC16, DGUOK, UBXN1, UBN2, PIWIL4, ADAMTSL5, TMEM240, TXLNG, TMEM97, ABHD2, SRRT,
POLDIP2, XRRA1, ELAVL1, BIRC3, MSMP, DPY19L1, CDKN1B, SUPT3H, HYCC2, PLS1, AOPEP, PLPP2, C10orf67, MAP4K4, PITHD1, LOC102724594, SWSAP1, CIBAR1, ASF1A, IRAK4, GALNT9, KCND3, SEC62, RPL13A, SAMD4B,
RPLP0, EFEMP1, BMP4, NOX4, CUL5, LAMP1, TMSB15B, CCER2, IQSEC1, SPECC1, TRPC3, PANK1, PIDD1, EPOR, LATS1, LHX9, MSN, CCDC124, MUS81, COG8, UROS, NEDD1, DTD1, CCDC38, DDX42,
HACE1, POU2F2, KATNIP, CCDC134, SP4, ACP7, ARL4A, SLC35A1, GTF2H5, PLXNA3, PAICS, UPF3A, DHRS11, CEP250, HMOX1, CACNA2D1, LMBRD1, ACSS2, RPTOR, CREM, ENTR1, CRYBG3, ZNF419, SELENOI, LZIC,
CIB1, SACM1L, MDM2, MCRIP1, LAMA3, CLU, RAB2B, SAMD5, EXOSC8, ZNF446, CRK, STYXL1, TLCD1, MOGAT3, KRCC1, PHLPP1, ZNF316, MDGA2, TDRD12, PRPF3, PYGL, CYP11A1, DSCAML1, RALGDS, GPATCH11,
OSBPL11, UBE2G2, CPNE5, NUP88, MEPCE, USP40, PRDM14, CUTA, NRN1, BCS1L, PDE6B, KCNK7, STK17A, PER1, DDIT4L, SRRM1, TMEM208, H1-4, FSD1L, MYRIP, EMX2, SSR4, TNNC2, SLC1A2, GLI3,
LRRIQ3, SETDB2, VDAC1, KANK2, CFL1, RNASEH2A, GTF2H1, APH1A, GAPDH, WNT5A, ZNF711, TMEM50B, DHX8, OLIG2, CCDC43, NCBP2, FAM110A, GGN, TPM1, TPPP, ARHGEF39, PDZD11, CLK4, ARHGAP10, PHF21A,
VEGFA, SSR1, DUSP4, CDKN2B, KIAA1586, PLEKHB2, PEX2, DMAC2L, PGCKA1, SH3BP2, GLT8D2, MXD3, VIPAS39, AKTIP, SH2D3A, COPG1, GATC, TMEM11, WDR24, PAM, DCAF6, TUBB4A, REEP4, CACNG5, RSU1,
ANKRD50, IKZF5, TAB2, NUBP1, DHX33, ENY2, JPT1, TNS2, FGD4, RGL3, CARD9, CAPN1, SELENOH, NDRG1, UBE3A, TRIQK, FHIP2B, SAMD8, MMGT1, PTDSS1, POM121, ZHX1-C8orf76, TMEM44, REL, PLPPR2,
RNF213, CENPF, TOE1, KYAT1, LMNA, TENT5B, ZMIZ1, FDX2, SLX9, LRRC42, MCM10, ADAMTS16, HAUS7, TBL3, TIPE1, BRWD1, PFN1, FCHSD1, KCNIP2, RFX6, SPATS2, LSR, ZNF717, KIAA0319, INO80E,
NOP14, PDPK1, RIPK2, NANS, TSSK6, SELENOS, ALDH3A2, FBXO33, NOC3L, KASH5, PPP1R14B, SMIM10L2B, C8orf88, CTPS1, STXBP4, TRAPPC11, PLPPR5, TTC39B, MRPL43, ANKRD33, UBE2V2, FSAF1, VPS13D, USP30, OCA2,
HEATR3, HEMK2, SEC24D, LAD1, IGLON5, CLPX, NLRC5, MGLL, SMYD3, FOXO3, NKD1, NDST1, RPS23, EFHB, BTBD6, KCNK6, MAP3K11, KL, POLK, CHD6, BIRC5, EVPL, RAB1A, FAM120A, VPS37D,
LZTS3, UNC80, EFNA2, ZBTB44, DLC1, LNPK, MEX3D, PAPSS2, SMARCC2, LMTK1, CAMK2N1, RPS10-NUDT3, MED15, PGAP6, SAMD15, GLDN, CLINT1, ENTPD8, RORA, CAPRIN2, IPO4, RUBCNL, IREB2, KCNAB2, TOMM20,
ARID3A, CAND1, RND2, CKS1B, MSANTD3, OLFML2A, WWC2, DIP2A, SLC27A6, SNCAIP, GPRC5A, PLAGL2, CHSY1, AFG1L, HSD17B14, LRRC8D, PSMC5, MELTF, EIF3I, BBS2, RAD21L1, IQCH, CARD10, NUSAP1, DENR
